muscle-eye-brain disease
Homo sapiens, GenCC gene-disease validity submissions

Identifier: MONDO:0018939

Genes (9):
- B3GALNT2 (beta-1,3-N-acetylgalactosaminyltransferase 2): supportive (autosomal recessive, Orphanet) PMID:23453667
- CRPPA (CDP-L-ribitol pyrophosphorylase A): supportive (autosomal recessive, Orphanet) PMID:33816389 PMID:35863218
- FKRP (fukutin related protein): supportive (autosomal recessive, Orphanet) PMID:15121789 PMID:19299310
- FKTN (fukutin): supportive (autosomal recessive, Orphanet) PMID:17878207
- GMPPB (GDP-mannose pyrophosphorylase B): supportive (autosomal recessive, Orphanet) PMID:23768512
- POMGNT1 (protein O-linked mannose N-acetylglucosaminyltransferase 1 (beta 1,2-)): definitive (autosomal recessive, Myriad Women's Health); supportive (autosomal recessive, Orphanet) PMID:12788071
- POMT1 (protein O-mannosyltransferase 1): supportive (autosomal recessive, Orphanet) PMID:17878207 PMID:19299310
- POMT2 (protein O-mannosyltransferase 2): supportive (autosomal recessive, Orphanet) PMID:17878207 PMID:19299310
- RXYLT1 (ribitol xylosyltransferase 1): definitive (autosomal recessive, ClinGen) PMID:23217329 PMID:23519211
